15-oxoprostaglandin 13-reductase [NAD(P)+] activity
Macaca mulatta, Gene Ontology annotations

Catalysis of the reaction: 13,14-dihydro-15-oxo-prostaglandin E2 + NAD(P)+ = 15-oxoprostaglandin E2 + H+ + NAD(P)H.

Identifier: GO:0047522
Synonyms: (5Z)-(15S)-11alpha-hydroxy-9,15-dioxoprostanoate:NAD(P)+ delta13-oxidoreductase activity; 15-oxo-Delta(13)-prostaglandin reductase activity; 15-oxoprostaglandin 13-oxidase [NAD(P)+] activity; 15-oxoprostaglandin 13-oxidase activity
Parent terms: is a oxidoreductase activity, acting on the CH-CH group of donors, NAD or NADP as acceptor
Aspect: molecular function
Evidence codes: IBA biological aspect of ancestor; IEA electronic annotation

Genes annotated directly (4):
- F7BC73: enables, IBA; IEA
- LOC711690 (prostaglandin reductase 1): enables, IEA; IBA
- PTGR2 (prostaglandin reductase 2): enables, IEA; IBA
- PTGR3 (prostaglandin reductase 3): enables, IBA; IEA
